# Exhausted CD8+ T progenitor cell, Skin, Melanoma

Organism: Homo sapiens
Source: CellMarker 2.0
Tissue: Skin
Condition: Melanoma

Marker genes (2):
- HNF1A (HNF1 homeobox A): reported as TCF-1; experiment (PMID 33123174)
- PDCD1 (programmed cell death 1): reported as PD-1; experiment (PMID 33123174)

Papers: Helpless Priming Sends CD8+ T Cells on the Road to Exhaustion. Frontiers in immunology 2020 (PMID 33123174)
